pontocerebellar hypoplasia type 1B
Danio rerio, Alliance of Genome Resources disease annotations

A severe pontocerebellar hypoplasia that is characterized by hypotonia, progressive microcephaly and developmental delay, has material basis in autosomal recessive inheritance of mutation in the EXOSC3 gene.

Identifier: DOID:0060266
Synonyms: EXOSC3-RELATED CONDITION; PCH1B
Parent terms: is a autosomal recessive disease; is a pontocerebellar hypoplasia type 1
Evidence codes: IEA electronic annotation; TAS traceable author statement

Associated genes (1):
- exosc3 (exosome component 3): implicated via orthology, IEA based on EXOSC3 (Hsa), RRP40 (Sce), Rrp40 (Dme) | implicated, TAS PMID:30141626
